GO term: negative regulation of ATF6-mediated unfolded protein response
Species: Mus musculus
Database: Gene Ontology annotations
Description: Any process that stops, prevents or reduces the frequency, rate or extent of the ATF6-mediated unfolded protein response.
Identifier: GO:1903892
Synonyms: down regulation of activating transcription factor 6 signaling in unfolded protein response; down regulation of ATF6 branch of UPR; down regulation of ATF6-mediated unfolded protein response; down regulation of endoplasmic reticulum unfolded protein response; ATF6 signaling; down regulation of UPR signaling by ATF6 stress sensor; down-regulation of activating transcription factor 6 signaling in unfolded protein response
Parent terms: is a negative regulation of endoplasmic reticulum unfolded protein response; is a regulation of ATF6-mediated unfolded protein response
Regulates: negatively regulates ATF6-mediated unfolded protein response
Aspect: biological process
Evidence codes: IEA electronic annotation; ISO sequence orthology; ISS sequence or structural similarity

Genes annotated directly (2):
- Wfs1 (wolframin ER transmembrane glycoprotein): involved in, ISO; IEA
- Atf6b (activating transcription factor 6 beta): involved in, ISS; ISO
